GO term: protein-DNA covalent cross-linking activity
Species: Xenopus tropicalis
Database: Gene Ontology annotations
Description: Catalysis of the cross-link between a protein and a DNA abasic site, forming a thiazolidine linkage between a DNA ring-opened abasic site and the alpha-amino and sulfhydryl substituents of cysteine residue of the protein.
Identifier: GO:0160129
Parent terms: is a lyase activity
Aspect: molecular function
Evidence codes: IBA biological aspect of ancestor; ISS sequence or structural similarity

Genes annotated directly (1):
- hmces (5-hydroxymethylcytosine binding, ES cell specific): enables, ISS; IBA
